Phenotype: acromegaly
Species: Mus musculus
Database: Mouse Genome Informatics, Mammalian Phenotype annotations of single-gene genotypes
Description: excessive secretion of growth hormone resulting in progressive enlargement of the face, hands, feet, head, and thorax; organomegaly and impaired glucose homeostasis may ensue
Identifier: MP:0003506
Synonyms: increased growth hormone secretion
Parent terms: is a abnormal pituitary secretion

Genes whose perturbation gives this phenotype (1):
- Kalrn (kalirin, RhoGEF kinase): Kalrn<tm2.1Npl>/Kalrn<tm2.1Npl> PMID:23116210
